# HP_ABSENCE_OF_ACOUSTIC_REFLEX

Organism: Homo sapiens
Source: MSigDB 2026.2.Hs, Human Phenotype Ontology

Absence of acoustic reflex. Absence of the acoustic reflex, an involuntary contraction of the stapedius muscle that occurs in response to high-intensity sound stimuli. [https://orcid.org/0000-0002-0736-9199]

Members (5):
PRORP, MPDU1, OTOF, FOXL1, DIAPH3

Exact source: HP:0008529
